Disease: achondroplasia
Species: Homo sapiens
Database: Rat Genome Database disease ontology annotations
Description: An osteochondrodysplasia that is characterized by short stature caused by rhizomelic shortening of the limbs, characteristic facies with frontal bossing and midface hypoplasia, exaggerated lumbar lordosis, limitation of elbow extension, genu varum, and trident hand and that has material basis in heterozygous mutation in the fibroblast growth factor receptor-3 gene (FGFR3) on chromosome 4p16.3. Achondroplasia results in dwarfism due to the abnormal ossification of cartilage in the long bone.
Identifier: DOID:4480
Synonyms: ACH; achondroplasias; achondroplastic physique; chondrodystrophia; osteosclerosis congenita; skeleton-skin-brain syndrome
Parent terms: is a osteochondrodysplasia; is a Dwarfism
Child terms with annotated genes: pseudoachondroplasia (2); achondrogenesis type IA (1); achondrogenesis type IB (1); achondrogenesis type II (1); SADDAN (1); thanatophoric dysplasia (6); Short-Limb Skeletal Dysplasia with Severe Combined Immunodeficiency (1); Achondroplastic Dwarfism (1)
Evidence codes: EXP inferred from experiment; IAGP association of genotype and phenotype; ISO sequence orthology; ISS sequence or structural similarity

Genes annotated directly (5):
- CNP (2',3'-cyclic nucleotide 3' phosphodiesterase): IAGP from ClinVar PMID:25741868
- FBN1 (fibrillin 1): IAGP from ClinVar PMID:25741868
- FGFR3 (fibroblast growth factor receptor 3): EXP from CTD; IAGP from OMIM; IAGP from ClinVar PMID:10; 13 more | severity, IAGP PMID:10377013
- GATA4 (GATA binding protein 4): IAGP from ClinVar PMID:25741868
- NPR2 (natriuretic peptide receptor 2): ISO PMID:15722353; ISS from MouseDO

Genes annotated directly: ISS from MouseDO (4):
- NPPC (natriuretic peptide C)
- SPRED2 (sprouty related EVH1 domain containing 2)
- ACAN (aggrecan)
- PTHLH (parathyroid hormone like hormone)

Further genes annotated to more specific terms (10):
- B4GALT7 (beta-1,4-galactosyltransferase 7)
- COL1A1 (collagen type I alpha 1 chain)
- COL2A1 (collagen type II alpha 1 chain)
- COMP (cartilage oligomeric matrix protein)
- DYNC2H1 (dynein cytoplasmic 2 heavy chain 1)
- HSPG2 (heparan sulfate proteoglycan 2)
- KIF7 (kinesin family member 7)
- MATN3 (matrilin 3)
- SLC26A2 (solute carrier family 26 member 2)
- TRIP11 (thyroid hormone receptor interactor 11)
